GO term: regulation of neuronal action potential
Species: Caenorhabditis elegans
Database: Gene Ontology annotations
Description: Any process that modulates the frequency, rate or extent of action potential creation, propagation or termination in a neuron. This typically occurs via modulation of the activity or expression of voltage-gated ion channels.
Identifier: GO:0098908
Parent terms: is a regulation of transmission of nerve impulse; is a regulation of action potential
Regulates: regulates neuronal action potential
Child terms with annotated genes: positive regulation of neuronal action potential (1)
Aspect: biological process
Evidence codes: IBA biological aspect of ancestor

Genes annotated directly (1):
- unc-80 (Protein unc-80): involved in, IBA

Further genes annotated to more specific terms (1):
gcy-9
